# drug dependence

Organism: Caenorhabditis elegans
Source: Alliance of Genome Resources disease annotations
Evidence codes: IEA electronic annotation

A substance dependence that involves the continued use of drugs despite problems related to use of the substance.

Associated genes (60):
- ace-1 (Acetylcholinesterase 1): implicated via orthology, IEA based on ACHE (Hsa)
- ace-3 (Carboxylic ester hydrolase): implicated via orthology, IEA based on ACHE (Hsa)
- ace-4 (Carboxylic ester hydrolase): implicated via orthology, IEA based on ACHE (Hsa)
- cest-2.3 (Carboxylesterase type B domain-containing protein): implicated via orthology, IEA based on ACHE (Hsa)
- cyp-14A2 (CYtochrome P450 family): implicated via orthology, IEA based on CYP2D6 (Hsa)
- cyp-14A3 (CYtochrome P450 family): implicated via orthology, IEA based on CYP2D6 (Hsa)
- cyp-14A5 (CYtochrome P450 family): implicated via orthology, IEA based on CYP2D6 (Hsa)
- cyp-23A1 (CYtochrome P450 family): implicated via orthology, IEA based on CYP2B6 (Hsa); IEA based on CYP2B6 (Hsa), CYP2D6 (Hsa)
- cyp-33A1 (CYtochrome P450 family): implicated via orthology, IEA based on CYP2B6 (Hsa); IEA based on CYP2B6 (Hsa), CYP2D6 (Hsa)
- cyp-33B1 (CYtochrome P450 family): implicated via orthology, IEA based on CYP2B6 (Hsa); IEA based on CYP2B6 (Hsa), CYP2D6 (Hsa)
- cyp-33C1 (CYtochrome P450 family): implicated via orthology, IEA based on CYP2B6 (Hsa), CYP2D6 (Hsa); IEA based on CYP2B6 (Hsa)
- cyp-33C11 (CYtochrome P450 family): implicated via orthology, IEA based on CYP2B6 (Hsa), CYP2D6 (Hsa); IEA based on CYP2B6 (Hsa)
- cyp-33C12 (CYtochrome P450 family): implicated via orthology, IEA based on CYP2B6 (Hsa)
- cyp-33C2 (CYtochrome P450 family): implicated via orthology, IEA based on CYP2B6 (Hsa), CYP2D6 (Hsa); IEA based on CYP2B6 (Hsa)
- cyp-33C3 (CYtochrome P450 family): implicated via orthology, IEA based on CYP2B6 (Hsa), CYP2D6 (Hsa); IEA based on CYP2B6 (Hsa)
- cyp-33C4 (CYtochrome P450 family): implicated via orthology, IEA based on CYP2B6 (Hsa); IEA based on CYP2B6 (Hsa), CYP2D6 (Hsa)
- cyp-33C5 (CYtochrome P450 family): implicated via orthology, IEA based on CYP2B6 (Hsa), CYP2D6 (Hsa); IEA based on CYP2B6 (Hsa)
- cyp-33C6 (CYtochrome P450 family): implicated via orthology, IEA based on CYP2B6 (Hsa), CYP2D6 (Hsa); IEA based on CYP2B6 (Hsa)
- cyp-33C7 (CYtochrome P450 family): implicated via orthology, IEA based on CYP2B6 (Hsa); IEA based on CYP2B6 (Hsa), CYP2D6 (Hsa)
- cyp-33C8 (CYtochrome P450 family): implicated via orthology, IEA based on CYP2B6 (Hsa), CYP2D6 (Hsa); IEA based on CYP2B6 (Hsa)
- cyp-33C9 (CYtochrome P450 family): implicated via orthology, IEA based on CYP2B6 (Hsa), CYP2D6 (Hsa); IEA based on CYP2B6 (Hsa)
- cyp-33D1 (CYtochrome P450 family): implicated via orthology, IEA based on CYP2B6 (Hsa), CYP2D6 (Hsa); IEA based on CYP2B6 (Hsa)
- cyp-33D3 (CYtochrome P450 family): implicated via orthology, IEA based on CYP2B6 (Hsa), CYP2D6 (Hsa); IEA based on CYP2B6 (Hsa)
- cyp-33E1 (CYtochrome P450 family): implicated via orthology, IEA based on CYP2B6 (Hsa), CYP2D6 (Hsa); IEA based on CYP2B6 (Hsa)
- cyp-33E2 (CYtochrome P450 family): implicated via orthology, IEA based on CYP2B6 (Hsa); IEA based on CYP2B6 (Hsa), CYP2D6 (Hsa)
- cyp-34A1 (CYtochrome P450 family): implicated via orthology, IEA based on CYP2B6 (Hsa); IEA based on CYP2B6 (Hsa), CYP2D6 (Hsa)
- cyp-34A10 (CYtochrome P450 family): implicated via orthology, IEA based on CYP2B6 (Hsa); IEA based on CYP2B6 (Hsa), CYP2D6 (Hsa)
- cyp-34A2 (CYtochrome P450 family): implicated via orthology, IEA based on CYP2B6 (Hsa), CYP2D6 (Hsa); IEA based on CYP2B6 (Hsa)
- cyp-34A5 (CYtochrome P450 family): implicated via orthology, IEA based on CYP2B6 (Hsa), CYP2D6 (Hsa); IEA based on CYP2B6 (Hsa)
- cyp-34A6 (CYtochrome P450 family): implicated via orthology, IEA based on CYP2B6 (Hsa), CYP2D6 (Hsa); IEA based on CYP2B6 (Hsa)
- cyp-34A7 (CYtochrome P450 family): implicated via orthology, IEA based on CYP2B6 (Hsa), CYP2D6 (Hsa); IEA based on CYP2B6 (Hsa)
- cyp-34A8 (CYtochrome P450 family): implicated via orthology, IEA based on CYP2B6 (Hsa); IEA based on CYP2B6 (Hsa), CYP2D6 (Hsa)
- cyp-34A9 (CYtochrome P450 family): implicated via orthology, IEA based on CYP2B6 (Hsa), CYP2D6 (Hsa); IEA based on CYP2B6 (Hsa)
- cyp-35A1 (CYtochrome P450 family): implicated via orthology, IEA based on CYP2B6 (Hsa), CYP2D6 (Hsa); IEA based on CYP2B6 (Hsa)
- cyp-35A2 (CYtochrome P450 family): implicated via orthology, IEA based on CYP2B6 (Hsa); IEA based on CYP2B6 (Hsa), CYP2D6 (Hsa)
- cyp-35A3 (CYtochrome P450 family): implicated via orthology, IEA based on CYP2B6 (Hsa); IEA based on CYP2B6 (Hsa), CYP2D6 (Hsa)
- cyp-35A4 (CYtochrome P450 family): implicated via orthology, IEA based on CYP2B6 (Hsa), CYP2D6 (Hsa); IEA based on CYP2B6 (Hsa)
- cyp-35A5 (CYtochrome P450 family): implicated via orthology, IEA based on CYP2B6 (Hsa), CYP2D6 (Hsa); IEA based on CYP2B6 (Hsa)
- cyp-35B1 (CYtochrome P450 family): implicated via orthology, IEA based on CYP2B6 (Hsa); IEA based on CYP2B6 (Hsa), CYP2D6 (Hsa)
- cyp-35B2 (CYtochrome P450 family): implicated via orthology, IEA based on CYP2B6 (Hsa), CYP2D6 (Hsa); IEA based on CYP2B6 (Hsa)
- cyp-35B3 (CYtochrome P450 family): implicated via orthology, IEA based on CYP2B6 (Hsa); IEA based on CYP2B6 (Hsa), CYP2D6 (Hsa)
- cyp-35C1 (CYtochrome P450 family): implicated via orthology, IEA based on CYP2B6 (Hsa), CYP2D6 (Hsa); IEA based on CYP2B6 (Hsa)
- cyp-35D1 (putative cytochrome P450 cyp-35D1): implicated via orthology, IEA based on CYP2B6 (Hsa); IEA based on CYP2B6 (Hsa), CYP2D6 (Hsa)
- cyp-36A1 (putative cytochrome P450 CYP36A1): implicated via orthology, IEA based on CYP2B6 (Hsa), CYP2D6 (Hsa); IEA based on CYP2B6 (Hsa)
- dach-1 (CYtochrome P450 family): implicated via orthology, IEA based on CYP2B6 (Hsa); IEA based on CYP2B6 (Hsa), CYP2D6 (Hsa)
- ncam-1 (NCAM (neural cell adhesion molecule) homolog): implicated via orthology, IEA based on NCAM1 (Hsa)
- npr-24 (G-protein coupled receptors family 1 profile domain-containing protein): implicated via orthology, IEA based on OPRM1 (Hsa)
- npr-28 (G-protein coupled receptors family 1 profile domain-containing protein): implicated via orthology, IEA based on OPRM1 (Hsa)
- pgp-1 (Multidrug resistance protein pgp-1): implicated via orthology, IEA based on ABCB1 (Hsa)
- pgp-12 (P-GlycoProtein related): implicated via orthology, IEA based on ABCB1 (Hsa)
- pgp-14 (P-glycoprotein 14): implicated via orthology, IEA based on ABCB1 (Hsa)
- pgp-2 (ABC-type xenobiotic transporter): implicated via orthology, IEA based on ABCB1 (Hsa)
- pgp-3 (Multidrug resistance protein pgp-3): implicated via orthology, IEA based on ABCB1 (Hsa)
- pgp-4 (P-GlycoProtein related): implicated via orthology, IEA based on ABCB1 (Hsa)
- pgp-5 (P-GlycoProtein related): implicated via orthology, IEA based on ABCB1 (Hsa)
- pgp-6 (P-GlycoProtein related): implicated via orthology, IEA based on ABCB1 (Hsa)
- pgp-7 (P-GlycoProtein related): implicated via orthology, IEA based on ABCB1 (Hsa)
- pgp-8 (P-GlycoProtein related): implicated via orthology, IEA based on ABCB1 (Hsa)
- pgp-9 (P-GlycoProtein related): implicated via orthology, IEA based on ABCB1 (Hsa)
- rpap-3 (RNA polymerase II-associated protein 3): implicated via orthology, IEA based on TTC12 (Hsa)

Further genes annotated to more specific terms (102):
fkb-6, rol-1, gta-1, nape-2, irk-2, tkr-1, col-104, irk-1, faah-6, gst-1, Y45G12C.3, gbb-1, gar-3, alh-1, swsn-4, octr-1, glt-3, nmr-2, ocr-1, mca-2, npr-6, unc-38, faah-4, sir-2.1, npr-32,
ten-1, faah-5, gst-25, mpk-1, alh-2, dat-1, dpy-23, mgl-2, npr-9, akt-1, osm-9, grk-1, nsf-1, mca-3, tkr-2, dop-2, ser-1, cat-2, irk-3, grk-2, unc-63, F56A4.3, ocr-4, glr-2, acr-8,
glr-3, unc-49, gst-23, faah-3, glt-7, glt-5, lgc-37, nmr-1, ace-2, unc-25, faah-1, lin-42, gst-41, daf-4, alg-2, egrh-2, dagl-2, gab-1, arr-1, npr-8, alg-1, tph-1, dlg-1, glt-6, dop-3,
sma-2, dop-1, nape-1, hmp-2, npr-12, lgc-8, dop-4, rabn-5, glr-1, gldi-9, npr-7, mgl-1, glt-1, akt-2, gst-10, acbp-1, seb-3, lgc-36, egrh-1, ser-5, lgc-7, lgc-6, faah-2, npr-11, ced-9,
unc-53, F56A4.4

Identifier: DOID:9974
Synonyms: drug addiction
Parent terms: is a substance dependence
Child terms with annotated genes: opiate dependence (115); cocaine dependence (64); hallucinogen dependence (16)
